# Snd1 (staphylococcal nuclease and tudor domain containing 1)

Organism: Mus musculus
Source: RegNetwork

Targets (8):
AU015228, Gtf2e1, Gtf2e2, Irs1, Piwil1, Pou5f1, Rara, Ywhab
